early-onset Parkinson's disease
Drosophila melanogaster, Alliance of Genome Resources disease annotations

A Parkinson's disease characterized by onset of motor symptoms earlier than typically seen, usually prior to 50 years of age.

Identifier: DOID:0060894
Synonyms: early-onset Parkinson disease; young-onset Parkinson disease
Parent terms: is a Parkinson's disease
Child terms with annotated genes: Parkinson's disease 2 (2); Parkinson's disease 6 (4); Parkinson's disease 7 (2); Parkinson's disease 15 (1); Kufor-Rakeb syndrome (1); Parkinson's disease 19A (1); juvenile-onset Parkinson's disease (1); Parkinson's disease 23 (1); Parkinson's disease 20 (1); Parkinson's disease 25 (3); Waisman syndrome (1)
Evidence codes: IEA electronic annotation

Associated genes (6):
- DJ-1alpha (DJ-1alpha): implicated, CEA (DJ-1α<Δ72>) PMID:26597171
- Pink1 (PTEN-induced putative kinase 1): implicated, CEA (Pink1<B9>) PMID:26597171; CEA (Pink1<5>) PMID:26597171 | implicated via orthology, IEA based on pink1 (Dre)
- Synj (Synaptojanin): implicated via orthology, IEA based on unc-26 (Cel)
- dj-1beta (dj-1beta): implicated, CEA (dj-1β<Δ93>) PMID:26597171
- Psn (Presenilin): implicated, CEA (Psn<H185R>) PMID:35654038; CEA (Psn<G228D>) PMID:35654038
- CG8176 (uncharacterized protein): implicated, CEA (P{UAS-Sgip1.W694G.EGFP}unspecified) PMID:39332416; CEA (Sgip1<KO-WS>) PMID:39332416

Further genes annotated to more specific terms (12):
- Mul1 (Mitochondrial E3 ubiquitin protein ligase 1)
- aux (auxilin)
- Marf (Mitochondrial assembly regulatory factor)
- park (parkin)
- CG8509 (uncharacterized protein)
- ntc (nutcracker)
- CG7772 (uncharacterized protein)
- CG2104 (uncharacterized protein)
- Ptpa (Phosphotyrosyl phosphatase activator)
- Vps13 (Vacuolar protein sorting 13)
- anne (anne boleyn)
- Rab39 (Rab39)
